microRNA set: Mtmr3
Species: Mus musculus
Database: miEAA, NPInter mature

microRNAs (7):
mmu-miR-1903, mmu-miR-28a-3p, mmu-miR-339-3p, mmu-miR-431-3p, mmu-miR-686, mmu-miR-694, mmu-miR-708-3p
